N-glycan processing
Canis lupus familiaris, Gene Ontology annotations

The conversion of N-linked glycan (N = nitrogen) structures from the initially transferred oligosaccharide to a mature form, by the actions of glycosidases and glycosyltransferases. The early processing steps are conserved and play roles in glycoprotein folding and trafficking.

Identifier: GO:0006491
Synonyms: N-linked glycoprotein maturation
Parent terms: is a glycoprotein biosynthetic process; part of protein N-linked glycosylation
Child terms with annotated genes: N-glycan processing to lysosome (1)
Aspect: biological process
Evidence codes: IBA biological aspect of ancestor; IEA electronic annotation; ISS sequence or structural similarity

Genes annotated directly (3):
- ENGASE (endo-beta-N-acetylglucosaminidase): involved in, IBA
- FUT9 (fucosyltransferase 9): involved in, ISS; IEA
- POFUT3 (protein O-fucosyltransferase 3): involved in, IEA; ISS

Genes annotated directly: involved in, IBA; IEA (5):
ST8SIA6 ST8SIA3 ST8SIA2 ST8SIA1 PRKCSH

Genes annotated directly: involved in, IEA (8):
- ST8SIA4 (ST8 alpha-N-acetyl-neuraminide alpha-2,8-sialyltransferase 4)
- ST8SIA5 (ST8 alpha-N-acetyl-neuraminide alpha-2,8-sialyltransferase 5)
- GANAB (glucosidase II alpha subunit)
- GANC (glucosidase alpha, neutral C)
- MAN2A1 (mannosidase alpha class 2A member 1)
- POFUT4 (protein O-fucosyltransferase 4)
- MAN1C1 (mannosidase alpha class 1C member 1)
- MAN2A2 (mannosidase alpha class 2A member 2)

Further genes annotated to more specific terms (1):
GNPTAB
